dilated cardiomyopathy 1HH
Homo sapiens, Rat Genome Database disease ontology annotations

A dilated cardiomyopathy that has material basis in mutation in the BAG3 gene on chromosome 10q26.11.

Identifier: DOID:0110448
Synonyms: CMD1HH
Parent terms: is a autosomal dominant disease; is a dilated cardiomyopathy
Evidence codes: IAGP association of genotype and phenotype; ISS sequence or structural similarity

Genes annotated directly (1):
- BAG3 (BAG cochaperone 3): IAGP from ClinVar; IAGP from OMIM; IAGP from ClinVar PMID:16199547; 19 more
